regulation of nuclear cell cycle DNA replication
Homo sapiens, Gene Ontology annotations

Any process that modulates the frequency, rate or extent of The DNA-dependent DNA replication that occurs in the nucleus of eukaryotic organisms as part of the cell cycle.

Identifier: GO:0033262
Synonyms: regulation of DNA replication involved in S phase; regulation of DNA replication involved in S-phase
Parent terms: is a regulation of cell cycle process; is a regulation of DNA-templated DNA replication
Regulates: regulates nuclear DNA replication
Child terms with annotated genes: positive regulation of nuclear cell cycle DNA replication (6); negative regulation of nuclear cell cycle DNA replication (2); regulation of mitotic cell cycle DNA replication (2)
Aspect: biological process
Evidence codes: IEA electronic annotation; IMP mutant phenotype; TAS traceable author statement

Genes annotated directly (4):
- TIPIN (TIMELESS interacting protein): involved in, TAS PMID:17102137
- DACH1 (dachshund family transcription factor 1): involved in, IEA
- AICDA (activation induced cytidine deaminase): involved in, IMP PMID:19734146
- NUGGC (nuclear GTPase, germinal center associated): involved in, IMP (has input AICDA) PMID:19734146

Further genes annotated to more specific terms (8):
- DBF4B (DBF4B-CDC7 kinase regulatory subunit)
- DBF4 (DBF4-CDC7 kinase regulatory subunit)
- GMNN (geminin DNA replication inhibitor)
- INO80 (INO80 complex ATPase subunit)
- CDC7 (cell division cycle 7)
- BCL6 (BCL6 transcription repressor)
- WIZ (WIZ zinc finger)
- ATRX (ATRX chromatin remodeler)
